Organism: Candida dubliniensis CD36
Source: Gene Ontology annotations
Aspect: molecular function
Evidence codes: IEA electronic annotation

Genes annotated directly (3):
- ADE12 (adenylosuccinate synthase): enables, IEA
- CD36_28600 (uncharacterized protein): enables, IEA
- CD36_28780 (DNA 5'-adenosine monophosphate hydrolase): enables, IEA

GO term: GMP binding
Binding to GMP, guanosine monophosphate.
Identifier: GO:0019002
Parent terms: is a guanyl ribonucleotide binding; is a anion binding
